Organism: Bos taurus
Source: Gene Ontology annotations
Aspect: biological process
Evidence codes: IEA electronic annotation

Genes annotated directly (2):
- PDCD5 (programmed cell death 5): involved in, IEA
- PDCL3 (phosducin like 3): involved in, IEA

Further genes annotated to more specific terms (1):
- SNRNP70 (small nuclear ribonucleoprotein U1 subunit 70)

GO term: negative regulation of protein folding
Any process that stops, prevents or reduces the frequency, rate or extent of protein folding.
Identifier: GO:1903333
Synonyms: down regulation of protein folding; down-regulation of protein folding; downregulation of protein folding
Parent terms: is a negative regulation of cellular process; is a regulation of protein folding
Regulates: negatively regulates protein folding
Child terms with annotated genes: negative regulation of protein refolding (1)
